Organism: Arabidopsis thaliana
Source: Gene Ontology annotations
Aspect: biological process
Further genes annotated only to more specific terms: 1881
Evidence codes: IBA biological aspect of ancestor; IDA direct assay; IEA electronic annotation; IMP mutant phenotype

Genes annotated directly (5):
- BG_PPAP (beta-1,3-glucanase): acts upstream of or within, IMP PMID:17270015
- GCD1 (ribosomal protein L20): involved in, IMP PMID:23085019; IBA
- RCP1 (root cap 1 (RCP1)): acts upstream of or within, IMP PMID:10536027
- TH9 (thioredoxin H-type 9): acts upstream of or within, IDA PMID:20133584
- UBP14 (ubiquitin-specific protease 14): involved in, IEA

GO term: cell communication
Any process that mediates interactions between a cell and its surroundings. Encompasses interactions such as signaling or attachment between one cell and another cell, between a cell and an extracellular matrix, or between a cell and any other aspect of its environment.
Identifier: GO:0007154
Parent terms: is a cellular process
Child terms with annotated genes: signal transduction (1816); cell-cell signaling (80); pollen-pistil interaction (37)
